Organism: Rattus norvegicus
Source: Rat Genome Database disease ontology annotations
Evidence codes: ISO sequence orthology

Genes annotated directly (1):
- Mdm2 (MDM2 proto-oncogene): ISO from OMIM; ISO from ClinVar PMID:25741868

Disease: Lessel-Kubisch Syndrome
A disease characterized by short stature and progeroid features, including prematurely gray hair, pinched facies, and scleroderma-like skin changes.
Identifier: DOID:9004277
Synonyms: LSKB
Parent terms: is a Premature Aging; is a Dwarfism
